# Anodontia

Organism: Homo sapiens
Source: Enrichr library Rare Diseases GeneRIF ARCHS4 Predictions
Set type: genes associated with a disease
Resource: https://www.ncbi.nlm.nih.gov/gene/about-generif

Genes (200):
DENND2B, CNOT12, LAMB2, LAMC1, SUPT6H, SHC1, RARG, ZDHHC5, OSMR, CKAP4, COL27A1, NHSL3, PIP5K1A, PLXNB2, SASH1, SNX33, RHBDF1, RAD23B, ARHGEF34P, PRRX1, SACK1G, NCOR2, PTK7, NOMO1, EIF4G1,
DSP, AJUBA, SEPTIN10, ITPKC, ACTN1, SHB, KRT14, PLXNB1, PLOD1, CDH3, PTPN14, LRP1, KIF1C, HUWE1, KIF13A, PPL, TJP1, ITGB5, PRRC2B, SEC61A1, MYO1B, VAV2, PPARD, COL16A1, GPC1,
KRT5, COL4A5, PLXNA1, CERS3, TEAD2, MPRIP, PTPRF, SERPINH1, SMTN, RAB11FIP5, MXRA5, NFATC4, NEO1, PXDN, CCND1, YAP1, ITGB1, EPHA2, NOTCH3, DLG5, NID1, MRC2, RYK, DVL3, GRHL3,
FKBP10, SH3PXD2B, CTNNA1, DSC2, APP, ITGB4, CLDN1, IRS1, KRT6A, ATRN, LRP5, LAMB1, EXT1, SLC39A7, SEMA3F, GPR107, KIRREL1, APLP2, EPHB4, PTGFRN, ERF, HAS3, GJB3, PLCG1, ATN1,
COL12A1, SFN, CD276, CHPF, CLCA2, ADGRA2, ABL1, HDLBP, TANC1, CTNND1, TCF20, ARHGEF5, NDST1, IFFO2, NAV2, LZTS2, SH3BP4, NACC1, LAD1, EPB41L2, WWC2, ARHGAP35, COL5A2, ITPR3, GJB5,
MAP3K6, NFE2L1, AFDN, CEMIP2, ITGA2, COL17A1, FAT1, RRBP1, TMEM63B, PDGFRB, SACK1H, PKP1, DSG2, FRAS1, FERMT1, BCAR1, SH3D19, PKP3, FSTL1, DSG3, DAB2IP, CDC42EP1, TNRC18, SERPINB5, PTPN23,
MOGS, MICALL1, COL18A1, NIBAN2, NECTIN1, TEAD1, MXRA8, TRIM29, JUP, SH3PXD2A, CEP170B, NXN, GANAB, GTF3C1, TEAD3, ZC3H7B, SELENON, HR, FLNB, AMOTL1, TMEM184B, BCL9L, TSPAN9, SERINC2, DOCK1,
ADGRF4, TRIO, SLC12A4, ARHGEF17, LIMA1, TJP2, PTPRK, SDC1, AFF4, KIAA1671, MMP14, PERP, LAMA5, MYO1C, SLC38A2, ZCCHC14, DSC3, MYOF, TTYH3, DAG1, FGFRL1, SKI, CDC42BPB, ACTN4, EVC
